Gene set: pyrophosphate-dependent phosphofructokinase complex
Species: Homo sapiens
Database: Enrichr library Jensen COMPARTMENTS
Set type: proteins located in a subcellular compartment
Resource: http://compartments.jensenlab.org/

Genes (51):
ACADVL, ALAD, ATP5PF, CAV1, CLIC1, CPT2, CSH1, CSH2, CTH, DECR1, DOCK3, FGFR2, GAPDH, GPI, HHEX, HK2, HNRNPU, HPR, HSA-MIR-143-3P, HSPD1, LDHA, LGALS1, MGAM, MLLT1, MYCL,
MYH2, NNT, OGDH, PDHA1, PDK1, PFKFB3, PFKL, PFKM, PFKP, PHKA2, PKM, PPA1, PPP1CA, PRF1, REM1, SDHA, SLC2A1, SLC2A14, SLC2A3, SLC2A4, SLCO1A2, SPICE1, TNXB, UGDH, WDTC1,
ZFPM1
